# Fibrosis, Liver

Organism: Homo sapiens
Source: Enrichr library DisGeNET
Set type: genes associated with a disease
Resource: https://www.disgenet.org

Genes (544):
NLRP3, BMP7, RPGRIP1L, FGF19, CC2D2A, SMAD3, CNR1, IL4, GDNF, LUM, PPP3CA, SIRT1, NPHP3, ENG, OSCP1, IFNG, ATP7B, EGFR, ARNT, AP1S1, AFP, OTC, MIR29C, ITGA1, FMOD,
CCN1, RNF19A, BSG, LHX2, NPC1, DHCR7, AHSA1, ATM, MTG1, HSPG2, TNFSF12, CYP2E1, TAGLN2, MIR29B1, FGFR2, TLR3, NR1I2, IFT140, ACE2, SOSTDC1, TNFSF15, RETN, SLC17A5, SDC2, SMPD1,
SPP1, PRKN, PIK3CB, PIK3CG, IKBKG, SPRY2, ROBO1, CCDC88A, BCL2, CCNE1, PSMD10, IDO1, MAPK14, INSR, KDM3A, CLEC7A, TNFRSF12A, HSD11B2, S100A4, MST1, IGFBP1, SPINT1, BAK1, MIF, AAVS1,
TPH2, BBS1, FADD, RBMS3, KLF6, SLC13A4, ADAM10, NOX1, CXCR3, F2RL1, SMAD2, SEPTIN4, IL2, STAT4, ASH1L, TERC, MIR885, CCN2, IL10, CXCL16, MIR29A, CHI3L1, CD38, VTN, CYBA,
TIMP1, PTPN13, ITGAM, PLIN1, MIR132, ANKS6, FNDC5, CTNNB1, ZNRD2, TERT, ZNF267, HLA-C, CYP27A1, MMRN1, SMURF2, MYCN, IL25, CLU, MIR370, LOC102724197, CCL5, MBL2, PLOD2, MIR378A, JUND,
CCR5, ZEB2, GRAP2, MUL1, EGR1, DCTN6, KIR2DL3, VDR, IFNA1, HMOX1, PYGL, CALCA, LGALS3BP, NGFR, PRRX1, PPARA, ASCL1, IL13, AGT, ENPP2, PSMD9, CBLL2, FN1, TCF4, GABPA,
GPR35, CXCL9, SKIC3, CYP3A4, ACTA2, COL5A2, MIR126, ETV6, TM6SF2, UNC93B1, EZH2, MYOC, MIR210, IL12A, CDKN1A, MIR130A, KDR, BID, LEP, CNR2, MAFD2, MIR31, KLF2, KRT8, CD14,
MIR23A, TNC, RBP4, ST14, SLIT2, RGN, THBS1, IFT172, ANXA1, CSF3, TNPO3, HAVCR2, MIR199A1, CYP26A1, NLRC5, MALAT1, WNT10A, ANXA6, DDR1, MIR219A1, TGFBR2, IL9, PCOLCE, CMAS, CD9,
PNPLA3, CD44, HFE, DCN, NR1H4, F5, SREBF1, PTRH2, CXCL11, PLIN2, CLTC, ITPA, HBEGF, MIR200C, MBD2, MIR19B1, NR0B2, SMAD4, TNS1, PTGS2, IL6, SLC17A2, MIR571, SERPINF1, TALDO1,
IFNA13, ASL, COMMD1, IFNLR1, MIR302C, GSTT1, MIR145, CCNA2, OFD1, STMN2, HGFAC, AGL, MKKS, CSF1, CHIT1, MMEL1, PLB1, PLAU, FAS, MIR24-1, SECISBP2, TWIST1, IRF5, NR1D2, FGF2,
ACE, F3, SERPINE1, SLC25A5, MSLN, CTSB, PDGFC, SOAT1, NHP2, SHH, PRDX1, GPD1, AREG, OAS1, CASP12, NGF, HIF1AN, MMP8, COL3A1, MMP2, CCL2, PDGFRA, ALDH2, ATN1, MBTPS1,
GGTLC1, IFI27, MIR376C, TMED7, BAX, BDNF, FBL, ADAMTS1, MERTK, NEK8, AGER, H2AZ1, SCD, MIR142, INPP5D, IFT122, CD34, CCL4L1, SMN1, COL1A1, AIMP2, SRRM2, HLA-G, HDAC1, MIR200A,
LCN2, SLC10A1, PPARG, PGR-AS1, IGFBP2, MIR33A, CEP290, SERPINA1, IL1B, MET, ZEB1, HDGF, SEMA6A, FOXP3, TLR4, CYP1A2, APOE, MMP9, LINC-ROR, CX3CR1, NFKBIA, A2M, MIR29B2, TMSB4X, SLC4A1,
PMM2, MTTP, UCHL1, ADAM17, PIK3CA, PAEP, ELN, CCL4, IL23A, TP53COR1, HABP2, SATB1, IGF1, LGALS1, DECR1, PEX1, ANGPT1, GLIS3, IFNGR2, PDCD4, INPP5E, IL17D, VEGFA, TICAM2, CD81,
SUGP1, MT-CO2, MIR122, MIRLET7B, TLR8, SLC22A3, LGMN, MIR30E, GC, MMP1, CYP2R1, HBB, DCDC2, BBS2, NOX4, MARK2, TNF, MIR146A, RAB40B, SLC30A10, NT5E, EGF, NFE2L2, NPPA, GCKR,
IL33, MIR483, LAMC2, DPP9, TGFBR1, MIA2, MIR125A, SLC22A8, MIR764, HLA-DRB1, NOP10, CP, POLDIP2, COL14A1, TGFB2, TLR9, IL2RA, PGF, TNFSF10, ABCD3, SMG1, PF4, IL17RA, IL22, TGFA,
SERPINH1, MMP14, PWAR1, ARRB1, GLI3, MIR214, TMED7-TICAM2, HAMP, SPARC, DKK2, NDRG2, TFR2, SLC52A2, S1PR2, RAC1, TGM2, MYDGF, CISH, BBS4, VIPR1, IL1RN, PIN1, F2, MIR21, CYBB,
HNRNPA1, ADORA2A, CYGB, MASP1, TNFSF12-TNFSF13, AGTR1, NFKB1, CXCR6, TRPV4, RSPO2, MIR199A2, CYP2D6, TRPM7, TGFB1, GPT, PDE4B, MIR215, MIR34A, STAT1, SLC22A1, FUT1, AHR, STAT3, F2R, SPINT2,
MAPK1, IFNB1, CYP2B6, SMN2, MFAP4, MIR30C2, HGF, APOB, MIR454, AGTR2, MAS1, COL18A1, MTAP, RXRA, ARG1, PLA2G4A, CRK, HNF4A, VIM, VEGFD, MMP13, IFNL3, FBRS, CXCL10, CASP3,
CBLIF, POU2AF1, MYOCD, SERPING1, PTBP1, TNFRSF1B, TIMP2, TM7SF2, IL12RB1, CCR1, LOX, SLC33A1, SPIB, KRT18, LGALS3, RNF7, SDCCAG8, RARA, SOCS3, GDF2, PNO1, CCL4L2, REN, CHRM3, MIR200B,
CXCL8, MT1B, IL17A, SLC52A1, CNBP, NGB, ACAT1, STXBP5L, MPI, FOXM1, MTHFR, FLT1, ISG20, ALAD, SCYL1, HSPA5, MMP7, MIR30B, TMEM67, FETUB, BAMBI, HDAC2, SMAD7, ADRA1A, FBLN5,
MECP2, SOCS1, RENBP, MIR503, C1QB, THY1, FBN1, PCSK7, MIR221, FGF7, ALB, PIK3CD, CRP, ABCB4, COL1A2, TP53, LIPA, LEPR, SERPINA6
